Organism: Homo sapiens
Source: SynGO

Annotated genes (4):
- STAU1 (staufen double-stranded RNA binding protein 1): PMID 15312650 (intacttissue, cultneuron, confocal, ip, rnai, antibody)
- SFPQ (splicing factor proline and glutamine rich): PMID 15312650 (intacttissue, cultneuron, confocal, ip, rnai, antibody)
- HNRNPU (heterogeneous nuclear ribonucleoprotein U): PMID 15312650 (intacttissue, cultneuron, generic, rnai, antibody)
- PURA (purine rich element binding protein A): PMID 15312650 (intacttissue, cultneuron, confocal, ip, rnai, antibody)

Synaptic term: dendritic transport of messenger ribonucleoprotein complex
GO term: GO:0098963
